# GOMF_GTPASE_ACTIVITY

Organism: Homo sapiens
Source: MSigDB 2026.2.Hs, GO molecular function

GTPase activity

Members (364):
RAB40B, EEFSEC, DNM1, RASD2, SEPTIN8, RAC1, RAB2A, RAB35, GNB3, RHOU, TRIM23, ZNG1C, RAB42, MTG2, SEPTIN9, RGS14, GNG14, RGS18, RGS9, KRAS, ANXA7, RAB36, ERAS, CPLANE2, GNAI3,
ARL14, ARL2, RRAGC, ARL9, RRAD, IFT22, ARHGAP35, GNG7, GUF1, GNB1, GNA15, RNF112, GNAQ, ARL13B, RAB37, RIT1, TPPP, MX2, RASL11A, SEPTIN11, GIMAP2, SEPTIN12, RAB1C, RAB27B, RAB21,
ARL4C, RAB3B, RGS11, TUBAL3, NRAS, RAB6A, GBP2, GNAT3, RAB26, GPN3, GNA11, RND1, RAB10, ARL11, GNA14, DAP3, RHOJ, EEF2, EFL1, RAP2A, GNAL, DIRAS1, SAR1A, RGS7, NUGGC,
EEF1A1, TUBB6, SEPTIN4, EFTUD2, RASL10B, SEPTIN5, RAP1GAP, ARL8B, DNM3, RERGL, GNAT2, MMAA, RAB11A, RAB24, AGAP1, RAN, GBP1, GIMAP1, SEPTIN14, RGS3, GNA13, ARF4, GBP4, GBP7, ENTPD2,
RGS6, ARL16, RIT2, GCH1, TBCC, ADRB3, OPA1, TUBA8, TUBA3C, SAR1B, TUBB1, RAB23, RRAS2, RRAGB, GNG2, ENTPD7, RAB7A, RABL2B, RAP2B, GBP5, TUBA1C, ABCA4, RAB15, DNM2, ARL1,
RHOB, RAB39B, REM2, RGS19, GNB5, GNAI1, RAB43, RGS21, LRRK2, RAP1A, ARL10, ARL15, TUBA4B, SRPRA, RAB7B, GNA12, RHOG, AGAP11, GNL2, GIMAP7, AGAP2, ZNG1F, IRGM, GPN1, GNB2,
EIF2S3, DRG1, MX1, RGS13, HBS1L, GNG8, RGS20, RAB40C, TUBA4A, ARL5A, RAP1BL, RND2, RAB17, SEPTIN2, RAB19, AGAP3, TUBB8, RABL2A, RAB13, RND3, TUBB8B, RAB5A, ZNG1B, REM1, TUBB,
RAB9A, RAB20, RERG, EIF5B, MMUT, BMS1, GNG10, DRG2, RHOQ, ZNG1E, RAB9B, RAB12, RAB3C, NKIRAS2, GNAZ, RAB41, RAB3A, RAB29, TUBB4A, GIMAP6, ATL1, RGS2, HRAS, RHOBTB1, RABL6,
GTPBP3, GIMAP5, ABCE1, CDC42, TUBB2B, AGAP4, TUBB2A, ENTPD3, RASA1, ARF1, RAB40AL, RGS5, ARL4A, RAB3D, GTPBP2, RAB2B, DNM1P34, SEPTIN3, MRAS, RHOD, TSR1, GIMAP4, GNAT1, RAB6C, GNAO1,
RAB4B, GNG5, EEF1A2, GIMAP8, RAB18, GTPBP1, ATL3, RAB1A, RHOH, EEF1A1P5, MFN2, DNAJC27, AGAP9, GEM, GFM2, RHOT2, GTPBP10, ENTPD1, RAB44, GNGT2, ARL6, RASL10A, RGS1, NLRP10, RGS10,
RHOBTB2, ARL4D, ARF6, TUBB4B, RAB39A, AGAP6, CRACR2A, ARL17B, TUBB3, RAB22A, MTG1, RAP2C, GNGT1, RAB27A, ARL5C, ARL13A, GNAI2, NKIRAS1, RAP1B, TUBA1B, RAB1B, RRAGD, RAB32, DNM1L, RGS16,
RASD1, RAB30, TUFM, RAB25, RHEB, ARF5, RABL3, RAB14, RAB5C, ARF3, SRP54, RHOA, ATL2, SEPTIN6, AGAP5, MTIF2, RAB33B, RAB33A, RGS8, RAB6B, ENTPD4, EIF2S3B, TUBA3E, RGS17, RRAS,
DDX3X, RAB34, SEPTIN1, RAB6D, ZNG1A, NTPCR, ARFRP1, ARL3, RAB5B, GBP3, RHOV, GBP6, RHEBL1, RRAGA, GNG3, IFT27, GTPBP4, RAC2, GNG11, RAC3, IRGC, RAB4A, LSG1, GSPT2, SEPTIN10,
RAB8A, RGS12, RALA, ARL5B, RAB31, SEPTIN7, DIRAS3, RAB38, RAB40A, RAB8B, GNL1, RHOBTB3, RGS4, GIMD1, GPN2, RAB28, GNG12, RAB11B, RHOF, RASL11B, GNG4, RALB, ARHGDIB, TUBA3D, TUBA1A,
RASL12, AGAP7P, GNG5B, GNAS, DIRAS2, RHOT1, GSPT1, GFM1, ARL8A, RHOC, GTPBP8, RASEF, ARHGAP5, MFN1

Exact source: GO:0003924
